Regulator: Taf15 (TATA-box binding protein associated factor 15)
Species: Mus musculus
Database: RegNetwork

Targets (4):
Fbxo32, Prkar1a, Rnf2, Tcf3
